Gene list: cytosolic small ribosomal subunit (GO:0022627)
Species: Caenorhabditis elegans
Database: WormEnrichr library GO Cellular Component 2018
Set type: genes annotated to a Gene Ontology cellular component

Genes (31):
- C11D2.7 (PUA domain-containing protein)
- eif-2A (Eukaryotic translation initiation factor 2A)
- eif-2D (SUI1 domain-containing protein)
- iglr-2 (Immunoglobulin domain and leucine-rich repeat-containing protein 2)
- mrps-18.C (28S ribosomal protein S18c, mitochondrial)
- mrps-5 (Small ribosomal subunit protein uS5m)
- rack-1 (Small ribosomal subunit protein RACK1)
- rps-10 (Plectin/eS10 N-terminal domain-containing protein)
- rps-11 (Small ribosomal subunit protein uS17)
- rps-12 (Small ribosomal subunit protein eS12)
- rps-13 (Small ribosomal subunit protein uS15)
- rps-14 (Small ribosomal subunit protein uS11)
- rps-15 (Small ribosomal subunit protein uS19)
- rps-15A (Ribosomal Protein, Small subunit)
- rps-16 (Small ribosomal subunit protein uS9)
- rps-19 (Small ribosomal subunit protein eS19)
- rps-2 (Small ribosomal subunit protein uS5)
- rps-20 (Small ribosomal subunit protein uS10)
- rps-21 (Small ribosomal subunit protein eS21)
- rps-23 (Small ribosomal subunit protein uS12)
- rps-26 (Small ribosomal subunit protein eS26)
- rps-27 (Small ribosomal subunit protein eS27)
- rps-28 (Small ribosomal subunit protein eS28)
- rps-29 (Small ribosomal subunit protein uS14)
- rps-3 (Small ribosomal subunit protein uS3)
- rps-4 (Small ribosomal subunit protein eS4)
- rps-5 (Small ribosomal subunit protein uS7)
- rps-7 (Small ribosomal subunit protein eS7)
- rps-8 (Small ribosomal subunit protein eS8)
- rps-9 (Small ribosomal subunit protein uS4)
- rpsa-1 (Small ribosomal subunit protein uS2)
